Probenecid
Homo sapiens, Harmonizome dataset HMDB Metabolites of Enzymes

Link: http://www.hmdb.ca/metabolites/HMDB15166
Set type: metabolite
Association: protein-metabolite associations by manual literature curation
Measurement: association by literature curation

Genes (23):
ABCC4, ABCC1, SLC10A1, SLC22A7, SLC22A6, SLCO1C1, CYP2C19, ABCC5, ABCC2, CYP2C9, SLC22A2, ABCC3, SLC22A1, CYP3A4, SLC16A7, CYP2C8, ABCB1, SLC16A1, SLC22A11, SLC22A5, ABCC6, ABCC11, SLCO1A2
